Disease: primary immunodeficiency disease
Species: Drosophila melanogaster
Database: Alliance of Genome Resources disease annotations
Description: An immune system disease that results when one or more essential parts of the immune system is missing or not working properly at birth due to a genetic mutation.
Identifier: DOID:612
Synonyms: antibody deficiency syndrome; antibody deficiency syndromes; hypoimmunity; immune deficiency disorder; immunodeficiency syndrome; immunological deficiency syndrome
Parent terms: is a syndrome; is a immune system disease
Child terms with annotated genes: autoinflammatory disease (88); immunodeficiency 113 (1); Schimke immuno-osseous dysplasia (1); lymphoproliferative syndrome (267); Griscelli syndrome (2); immunodeficiency 80 (1); immunodeficiency 85 (1); immunodeficiency 90 (1); immunodeficiency 91 (1); immunodeficiency 92 (2); immunodeficiency 93 (1); immunodeficiency 96 (1); immunodeficiency 101 (1); immunodeficiency 108 (1); immunodeficiency 114 (3); immunodeficiency 118 (1); immunodeficiency 133 (1); immunodeficiency 132B (1); immunodeficiency 132A (1); autoinflammation, antibody deficiency, and immune dysregulation syndrome (1); immunodeficiency, developmental delay, and hypohomocysteinemia (1); sideroblastic anemia with B-cell immunodeficiency, periodic fevers, and developmental delay (1); NK cell deficiency (1); T cell and NK cell immunodeficiency (2); polymyositis (14); ectodermal dysplasia and immune deficiency (2); autoimmune interstitial lung, joint, and kidney disease (1); Fanconi-like syndrome (2); immunodeficiency 42 (1); immunodeficiency 21 (1); combined immunodeficiency (47); immunodeficiency 44 (1); immunodeficiency 35 (1); immunodeficiency 66 (1); immunodeficiency 47 (1); T cell deficiency (6); primary biliary cholangitis (76); ataxia telangiectasia (9); Behcet's disease (40); temporal arteritis (13); B cell deficiency (22); phagocyte bactericidal dysfunction (6); mixed connective tissue disease (3); human immunodeficiency virus infectious disease (52); lymphopenia (6); reactive arthritis (3); complement deficiency (5); ankylosing spondylitis (19); rheumatoid arthritis (96); ulcerative colitis (53); psoriasis (29); Deltaretrovirus Infections (5); psoriatic arthritis (3); IMMUNODEFICIENCY 15 (1); Gastrointestinal defects and immunodeficiency syndrome (1); type 1 diabetes mellitus (131)
Further genes annotated only to more specific terms: 606
Evidence codes: IEA electronic annotation

Associated genes (22):
- CG14866 (uncharacterized protein): implicated via orthology, IEA based on CD209 (Hsa)
- CG3744 (uncharacterized protein): implicated via orthology, IEA based on DPP9 (Hsa)
- CG8176 (uncharacterized protein): implicated via orthology, IEA based on FCHO1 (Hsa)
- DNAlig1 (DNA ligase 1): implicated via orthology, IEA based on LIG1 (Hsa)
- hop (hopscotch): implicated via orthology, IEA based on JAK1 (Hsa), JAK3 (Hsa)
- hpo (hippo): implicated via orthology, IEA based on STK4 (Hsa)
- jumu (jumeau): implicated via orthology, IEA based on FOXN1 (Hsa)
- Lamtor2 (Late endosomal/lysosomal adaptor, MAPK and MTOR activator 2): implicated via orthology, IEA based on LAMTOR2 (Hsa)
- lectin-24A (lectin-24A): implicated via orthology, IEA based on CD209 (Hsa)
- lectin-46Cb (lectin-46Cb): implicated via orthology, IEA based on CD209 (Hsa)
- Myd88 (Myd88): implicated via orthology, IEA based on MYD88 (Hsa)
- Ostgamma (Oligosaccharide transferase gamma subunit): implicated via orthology, IEA based on Magt1 (Mmu)
- pll (pelle): implicated via orthology, IEA based on IRAK1 (Hsa), IRAK4 (Hsa)
- PolE1 (DNA polymerase epsilon subunit 1): implicated via orthology, IEA based on POLE (Hsa)
- Prim1 (DNA primase subunit 1): implicated via orthology, IEA based on PRIM1 (Hsa)
- sta (stubarista): implicated via orthology, IEA based on RPSA (Hsa)
- Tet (Ten-Eleven Translocation (TET) family protein): implicated via orthology, IEA based on TET2 (Hsa)
- tfc (triforce): implicated via orthology, IEA based on CD209 (Hsa)
- Tl (Toll): implicated, CEA (Tl<r3>) PMID:23865688; CEA (Tl<rv1>) PMID:23865688
- Toll-9 (Toll-9): implicated via orthology, IEA based on TLR3 (Hsa)
- TppII (Tripeptidyl-peptidase II): implicated via orthology, IEA based on TPP2 (Hsa)
- Ziz (Zizimin): implicated via orthology, IEA based on DOCK11 (Hsa)
